Organism: Homo sapiens
Source: Orphanet rare diseases and associated genes

Associated genes (1):
- TAB2 (TGF-beta activated kinase 1 (MAP3K7) binding protein 2): disease-causing germline mutation(s) (loss of function), PMID:31959127

Disease: Cardiac anomalies-short stature-joint hypermobility-facial dysmorphism syndrome due to TAB2 mutation
Identifier: ORPHA:664401
Parent terms: is a Cardiac anomalies-short stature-joint hypermobility-facial dysmorphism syndrome
